E2F3 (E2F transcription factor 3)
Homo sapiens, LncTarD

Positively regulated targets (1):
- ERICD (E2F1-regulated inhibitor of cell death): Osteosarcoma, transcriptional regulation, apoptosis process(-);DNA damage(-); PMID 24168400
